negative regulation of DNA-templated DNA replication
Macaca mulatta, Gene Ontology annotations

Any process that stops, prevents, or reduces the frequency, rate or extent of DNA-dependent DNA replication.

Identifier: GO:2000104
Synonyms: negative regulation of DNA-dependent DNA replication
Parent terms: is a negative regulation of DNA replication; is a regulation of DNA-templated DNA replication
Regulates: negatively regulates DNA-templated DNA replication
Child terms with annotated genes: negative regulation of DNA-templated DNA replication initiation (1); negative regulation of DNA endoreduplication (1); replication fork arrest (2); negative regulation of mitochondrial DNA replication (1); negative regulation of DNA strand resection involved in replication fork processing (1); negative regulation of nuclear cell cycle DNA replication (1)
Aspect: biological process
Evidence codes: IEA electronic annotation

Genes annotated directly (2):
- CDT1 (chromatin licensing and DNA replication factor 1): involved in, IEA
- GMNN (geminin DNA replication inhibitor): involved in, IEA

Further genes annotated to more specific terms (5):
DYNLL1 FBXO5 LIG3 TIMELESS TIPIN
